DISEASES Text-mining Gene-Disease Association Evidence Scores
Organism: Homo sapiens
Source: Harmonizome
gene-disease co-occurrence scores from text-mining biomedical abstracts

septicemic plague: CCNE1, IRF3, CXCR2, IL17A, TNF
  A plague that results_in infection located_in vasculature where bacterial endotoxins cause coagulation, which leads to formation of tiny clots throughout the body. The infection has_symptom fever, has_symptom chills, has_symptom prostration, has_symptom abdominal pain, has_symptom shock and has_symptom bleeding into skin and other organs. (Human Disease Ontology, DOID_3481)
angioma serpiginosum: PORCN
  Angioma serpiginosum is a skin condition in which there are small blood vessels near the skin surface. It presents as small red dots (puncta) that cluster together to form a linear or snake-like array (serpiginous pattern) or ring-shaped (gyrate) pattern. There is no bleeding, inflammation or pigmentation. (Human Disease Ontology, DOID_4028)
conjunctival pigmentation: TYR, CD68, FTL, FTH1
parenchymatous neurosyphilis: FLYWCH1, EXTL3, MBP, FTL, FTH1
  A tertiary neurosyphilis that results when chronic meningoencephalitis causes destruction of cortical parenchyma. The infection has_symptom irritability, has_symptom difficulty concentrating, has_symptom deterioration of memory, has_symptom defective judgment, has_symptom headaches, has_symptom insomnia, has_symptom fatigue, and has_symptom lethargy. (Human Disease Ontology, DOID_0050490)
tinea manuum: HLA-DMA, CLEC2A, CBS
  A dermatophytosis that results_in fungal skin infection located_in hand, has_material_basis_in Ascomycota fungi that belong to a group called dermatophytes and has_symptom itching, has_symptom burning, has_symptom cracking, and has_symptom scaling. (Human Disease Ontology, DOID_13369)
louping ill: ERVW-1, STAB2, GET4, ITCH, TES
  A viral infectious disease that results_in infection in sheep and rarely humans, has_material_basis_in Louping ill virus, which is transmitted_by sheep tick, Ixodes ricinus. The infection has_symptom lethargy, has_symptom muscle pains, has_symptom fever, and has_symptom focal neurological signs. (Human Disease Ontology, DOID_10250)
capillary lymphangioma: LYVE1, PROX1, HBA1, HBA2
exocervical carcinoma: HSPE1, HSPD1
melanotic medulloblastoma: MIB1, GFAP, ENO2, AFP
solar retinopathy: ATXN7, ABCA4, RHO, DNTT
apperceptive agnosia: BBS2
  An agnosia that is a loss of the ability to distinguish visual shapes. (Human Disease Ontology, DOID_0060134)
tracheal lymphoma: ALK, CD5
tolosa-hunt syndrome: GPANK1, IDS, PRTN3, NF1
bladder calculus: ATP12A, ATP4A, PGRMC1
sebaceous adenocarcinoma: PMS1, PMS2, MLANA, MSH6, MSH2, MLH1
tuberculous empyema: TADA1, ADA, AVPR2, LYZ, POMC
  A pleural empyema which involves presence of pus in the pleural cavity and calcified visceral pleura. It results from a large number of mycobacteria spilling into the pleural space, usually from rupture of a cavity or an adjacent paranchymal focus via a bronchopleural fistula. (Human Disease Ontology, DOID_14305)
kidney hemangiopericytoma: SSX2, SS18, CD34, F8, MGP, REN
  A kidney cancer which is manifested in the kidney. (Human Disease Ontology, DOID_262)
anaerobic meningitis: CRP
intracranial chondrosarcoma: IDH1, IDH2, CD4
bone carcinoma: DPYD, RNASEH2A, HSD17B1P1, CALCA, SERPINB1
  A bone cancer that has_material_basis_in abnormally proliferating cells derives_from epithelial cells. (Human Disease Ontology, DOID_2762)
squamous papillomatosis: AFM, IFNA2, ATP12A, ATP4A, IFNA1
hyperlucent lung: IL2RA, NELFCD, IL10
preretinal fibrosis: MATK, DPT, LCK
uveoparotid fever: ACE
melanomatosis: CD68
breast osteosarcoma: KRT8, ERBB2
nodular ganglioneuroblastoma: MYCN, MDM2, CHGA, BDNF, CDKN1A, ENO2
anus adenocarcinoma: MFGE8, SLC5A7, MUC5B, KRT7, CRP
  An anal carcinoma that originating in the cortex of the adrenal gland and derives_from epithelial cells of glandular origin. (Human Disease Ontology, DOID_3447)
gastric leiomyoma: LIPG, CALD1, KRT18, CHGA, GCG
cervix endometriosis: MCM2, TOP2A, MCM7, PAX2, CALB2
